GO term: regulation of fatty acid transport
Species: Homo sapiens
Database: Gene Ontology annotations
Description: Any process that modulates the frequency, rate or extent of fatty acid transport.
Identifier: GO:2000191
Parent terms: is a regulation of lipid transport; is a regulation of organic acid transport
Regulates: regulates fatty acid transport
Child terms with annotated genes: regulation of icosanoid secretion (15); regulation of long-chain fatty acid import into cell (8); negative regulation of fatty acid transport (8); positive regulation of fatty acid transport (16)
Aspect: biological process
Evidence codes: IBA biological aspect of ancestor; ISS sequence or structural similarity; TAS traceable author statement

Genes annotated directly (2):
- PPARA (peroxisome proliferator activated receptor alpha): involved in, TAS PMID:16271724
- REPIN1 (replication initiator 1): involved in, ISS; IBA

Further genes annotated to more specific terms (24):
ACSL5 MIF TNFRSF11A OXT P2RX4 NTSR1 TNFSF11 AKT1 FIS1 CYP4A11 PLA2R1 EDN1 AVPR1B ACSL1 ACSL4 EPRS1 IRS2 PLA2G10 IL1B CYP4F2 SYK FABP3 AKT2 THBS1
